IRF3
Homo sapiens, Harmonizome dataset Pathway Commons Protein-Protein Interactions

interferon regulatory factor 3. This gene encodes a member of the interferon regulatory transcription factor (IRF) family. The encoded protein is found in an inactive cytoplasmic form that upon serine/threonine phosphorylation forms a complex with CREBBP. This complex translocates to the nucleus and activates the transcription of interferons alpha and beta, as well as other interferon-induced genes. Alternatively spliced transcript variants encoding multiple isoforms have been observed for this gene. [provided by RefSeq, Nov 2011] (NCBI Entrez Gene Database, 3661)

Link: http://www.ncbi.nlm.nih.gov/gene/3661
Set type: interacting protein
Association: protein-protein associations from low-throughput or high-throughput protein-protein interaction data
Measurement: association by data aggregation

Genes (147):
TRAF2 PPIP5K1 MAD1L1 PTPN11 SYT1 IFIH1 EEF1A2 VPS51 IFI16 TLR2 CCT5 BAX VPS52 IRF5 CCT4 TMEM109 RBBP5 EIF2B4 DDX3X HSP90AA1 XRCC6 TRIM21 FMR1 PFKP NLRP4
RB1 HMMR PEX19 EWSR1 MRPS27 SMAD2 PPIB SOCS1 DDX3Y CALCOCO2 EIPR1 SUMO2 EEF1A1 HERC5 ONECUT1 GAPDH ZBP1 TRIM25 POLD1 MAPK9 AARSD1 RUVBL1 TRAF6 TANK FUS
ATG9A MTPAP LY96 TCP1 TICAM1 CEP55 MAFB SMAD4 SGTA DDX5 LETM1 HSP90AB1 TBKBP1 RTRAF RBL2 FOXO1 DDX41 CCT3 KHSRP SERPINB2 DTX4 HSPA1L MYC TXLNA CUL1
XPO5 RIGI CDC42BPG TUBB MRE11 UBC IKBKB TUBA1A CD14 SMURF2 CREBBP XIAP VDAC1 EEF1A1P5 PIN1 EIF2B5 MYL6B EP300 TRAF3 PRDX1 PIAS4 TREX1 CITED1 STING1 OPTN
TLR4 FXR2 EIF2B3 RBL1 TFG EIF2B1 WRNIP1 MAX TLR3 ISG15 RELA NUP62 GSS NME4 NRF1 AGO2 EIF2B2 VAT1 AZI2 KCTD9 GOLGA2 POLR2A VPS53 TICAM2 MIB1
GRIP1 HDAC3 XRCC5 MYL6 AHSA1 TUBA1C DDX17 IKBKE IRF7 TAF1 TSGA10 DEAF1 PRKDC MAVS MAPK8 RNF135 CCT8 TBK1 CXCL10 EIF2S3 HSPA5 TOMM70
